# epidermal cell differentiation

Organism: Mus musculus
Source: Gene Ontology annotations
Aspect: biological process
Evidence codes: IBA biological aspect of ancestor; IDA direct assay; IEA electronic annotation; IGI genetic interaction; IMP mutant phenotype; ISO sequence orthology

The process in which a relatively unspecialized cell acquires specialized features of an epidermal cell, any of the cells making up the epidermis.

Genes annotated directly (16):
- Ovol1 (ovo like zinc finger 1): involved in, IBA
- Fam3c (FAM3 metabolism regulating signaling molecule C): acts upstream of or within, IDA PMID:37226685
- Hdac2 (histone deacetylase 2): involved in, IGI with Hdac1 PMID:21093383
- Clic6 (chloride intracellular channel 6): involved in, IEA
- Gli1 (GLI-Kruppel family member GLI1): involved in, IEA; ISO
- Spink5 (serine peptidase inhibitor, Kazal type 5): involved in, ISO
- Hdac1 (histone deacetylase 1): involved in, IGI with Hdac2 PMID:21093383
- Clic4 (chloride intracellular channel 4): involved in, IEA
- Kdf1 (keratinocyte differentiation factor 1): acts upstream of or within, IMP PMID:32239614
- Gak (cyclin G associated kinase): acts upstream of or within, IMP (results in acquisition of features of Merkel cell) PMID:18434600; IMP (results in acquisition of features of spinous cell of epidermis) PMID:18434600; IMP (results in acquisition of features of corneocyte) PMID:18434600; IMP (results in acquisition of features of basal cell of epidermis) PMID:18434600; 1 more
- Ovol2 (ovo like zinc finger 2): involved in, IMP PMID:24735879; IBA
- Trp63 (transformation related protein 63): acts upstream of or within, IMP PMID:25503409
- Clic5 (chloride intracellular channel 5): involved in, IEA
- Gli2 (GLI-Kruppel family member GLI2): involved in, ISO
- Klf4 (Kruppel-like transcription factor 4 (gut)): acts upstream of or within, IMP (occurs in tongue epithelium) PMID:10431239; IMP (occurs in epidermis granular layer) PMID:10431239
- Ovol3 (ovo like zinc finger 3): involved in, IBA

Further genes annotated to more specific terms (193):
Krt75, Acer1, Ift27, Krtap6-5, Lamc1, Fgfr1, Tfap2a, Ppp3ca, Grxcr1, Loricrin, Ripor2, Sod1, Krt82, Myo3a, Grhl2, Krt87, Triobp, Lhfpl5, Krt84, Krt6b, Stk4, Krt5, Ush1c, Palld, Pou4f3,
Tgm3, Yap1, Ptch1, Ugcg, Gabrb2, Plec, Krt2, Csta2, Mafb, Alg10, Krt6a, Pdzd7, Sfn, Ubn1, Slc4a7, Madcam1, Nherf1, Pnpla1, Jag2, Cdkn1a, Irf6, Dll1, Mcoln3, Krt17, Sprr2h,
Krt14, Rbpj, Wnt16, Gfi1, Lats1, Sprr2f, Krt16, Sec24b, Bcr, Cux1, Map2k1, Psap, St14, Dlx3, Myo3b, Ptgs2, Atp2b2, Krtap6-3, Slitrk6, Csta3, Gabrb3, Cstdc6, Sprr2d, Whrn, Krt77,
Krt73, Foxn1, Asah1, Ush2a, Sprr2b, Tfap2c, Elmod3, Cdh3, Ift22, Sprr2k, Fosl2, Rac1, Cdsn, Dsg4, Pcdh15, Stfa2l1, Rhbdf2, Pafah1b1, Clrn1, Cstdc4, Strc, Clrn2, Anxa1, Sprr2i, Cyp26b1,
Pou2f3, Gata6, Pou3f1, Myo6, Dsp, Casp3, Ift74, Cdh23, Wnt5a, Krt7, Gprc5d, Bcl11b, Krt1, Il1a, Il17a, Rest, Jag1, Sprr2e, Krt71, Sav1, Epha2, Stfa3, Ankrd24, Ivl, Txnip,
Dnase1l2, Sprr1b, Med1, Scel, Tsg101, Krt79, Ercc3, Tprn, Tmem79, Ercc2, Exph5, Abca12, Opn3, Krt10, Tmem132e, Tmc1, Hes1, Sprr1a, Scrib, Tgm1, Cstdc5, Krt78, Lats2, Intu, Krt4,
Slc44a4, Evpl, Krt76, Wdpcp, Ptch2, Casp14, Cdkn2a, Stfa1, Gm5478, Ptgs1, Stfa2, Pax6, Notch1, Krt86, Csta1, Krt85, Krt90, Flnb, Krt83, Pls1, Krt81, Tomt, Krt80, Kcnq1, Sharpin,
Kcnma1, Gabra5, Foxi3, Krt72, Mir96, Smarca4, Minar2, Gsdma3, Fa2h, Nfkbiz, Ptprq, Mir450b, Atoh1, Cers3, Slc39a2, Grxcr2, Tecta, Myo7a

Identifier: GO:0009913
Parent terms: is a epithelial cell differentiation; part of epidermis development
Child terms with annotated genes: sebaceous gland cell differentiation (3); epidermal cell fate specification (5); keratinocyte differentiation (127); hair cell differentiation (66)
